Organism: Mus musculus
Source: Enrichr library miRTarBase 2017
Set type: experimentally supported targets of a microRNA
Resource: http://mirtarbase.mbc.nctu.edu.tw/

Genes (28):
- Akap5 (A kinase anchor protein 5)
- Arl5a (ADP-ribosylation factor-like 5A)
- Bach2 (BTB and CNC homology, basic leucine zipper transcription factor 2)
- Cd151 (CD151 antigen)
- Cdnf (cerebral dopamine neurotrophic factor)
- Celf2 (CUGBP, Elav-like family member 2)
- Cflar (CASP8 and FADD-like apoptosis regulator)
- Cntnap2 (contactin associated protein-like 2)
- Creld1 (cysteine-rich with EGF-like domains 1)
- Cst6 (cystatin E/M)
- Dtl (denticleless E3 ubiquitin protein ligase)
- Ehd4 (EH-domain containing 4)
- Eno2 (enolase 2, gamma neuronal)
- Gabrb2 (gamma-aminobutyric acid type A receptor subunit beta 2)
- Has2 (hyaluronan synthase 2)
- Ids (iduronate 2-sulfatase)
- Ing5 (inhibitor of growth family, member 5)
- Map2 (microtubule-associated protein 2)
- Ntf5 (neurotrophin 5)
- Rrp1b (ribosomal RNA processing 1B)
- Rspry1 (ring finger and SPRY domain containing 1)
- Saal1 (serum amyloid A-like 1)
- Sack1d (scaffolding CK1 anchoring protein D)
- Six2 (sine oculis-related homeobox 2)
- Sltm (SAFB-like, transcription modulator)
- Syne2 (spectrin repeat containing, nuclear envelope 2)
- Tmod2 (tropomodulin 2)
- Zfp42 (zinc finger protein 42)

Set: mmu-miR-539-5p
